# myeloblast

Organism: Danio rerio
Source: Alliance of Genome Resources curated wild-type expression
Aspect: zebrafish anatomy

The most primitive precursor in the granulocytic series, having fine, evenly distributed chromatin, several nucleoli, and a nongranular basophilic cytoplasm.

Genes expressed here (1):
- cebp1 (CCAAT/enhancer binding protein (C/EBP) 1): (Hatching:Long-pec, RNA in situ) PMID:34588613

Identifier: ZFA:0009353
Synonyms: myeloblasts
Parent terms: is a anatomical entity; is a myeloid lineage restricted progenitor cell
